Transcription factor: BTF3 (basic transcription factor 3)
Species: Homo sapiens
Database: TFLink, small-scale evidence

Targets (9):
- EPHB2 (EPH receptor B2): inferred by curator [TRRUST]; PMID 29087512, 17312387
- IRAG1 (inositol 1,4,5-triphosphate receptor associated 1): inferred by curator [TRRUST]; PMID 29087512, 17312387
- SSPN (sarcospan): inferred by curator [TRRUST]; PMID 29087512, 17312387
- MADCAM1 (mucosal vascular addressin cell adhesion molecule 1): inferred by curator [TRRUST]; PMID 29087512, 17312387
- HPSE2 (heparanase 2 (inactive)): inferred by curator [TRRUST]; PMID 29087512, 17312387
- RRAS2 (RAS related 2): inferred by curator [TRRUST]; PMID 29087512, 17312387
- ABL2 (ABL proto-oncogene 2, non-receptor tyrosine kinase): inferred by curator [TRRUST]; PMID 29087512, 17312387
- NFKB1 (nuclear factor kappa B subunit 1): inferred by curator [TRRUST]; PMID 29087512, 17312387
- ATM (ATM serine/threonine kinase): inferred by curator [TRRUST]; PMID 29087512, 17312387
